Organism: Homo sapiens
Source: Harmonizome dataset NURSA Protein Complexes
Set type: protein complex
Association: protein-protein complex associations by identification of protein in complex recovered using IP-MS
Measurement: protein complex by immuno-precipitation followed by mass spectrometry

Genes (286):
RACGAP1, MATR3, VIM, PRKAR2A, ZC3H18, MKI67, GUSB, EIF4G2, SMARCA5, RUVBL1, ADD3, GEN1, KIF14, SMARCAD1, TPR, KPNB1, HNRNPU, GCN1, RBMXL2, CCT3, POLR1C, UGDH, RANGAP1, CCNT1, GCDH,
KIF2C, DIDO1, HSP90B1, AHNAK, HSPA8, RFC2, CCAR2, TTN, SYNCRIP, UBA1, TONSL, TPX2, MTREX, PBRM1, RFC4, ELOA, DDX21, RIF1, XRCC5, MAGED2, TUBB, PPP1CB, NAT10, HSPA1B, TRIML2,
PQBP1, SEPTIN9, CDK9, SYMPK, PRPF3, HSPB1, URB1, WTAP, CLASP1, KIFC1, TCOF1, ZFAND6, CNOT12, CCDC157, AKAP12, CIZ1, WIZ, HNRNPAB, IGFBP3, FASN, DDX17, MYH9, R3HDM2, POLDIP3, PTBP1,
NUMA1, FKBP15, TOP2A, CD2BP2, SLTM, HHLA1, SFPQ, HSPA1L, ZBED1, GTF3C3, RAVER1, PNN, FIP1L1, LMNA, HNRNPUL1, TFAP4, GTF2I, PCBP3, HNRNPR, PACS1, SNRNP200, TRIM28, TRMT112, GTF3C1, TRIP13,
UBTF, PKM, SEC16A, HROB, LDHA, TUBA1C, SET, ENO1, VPS52, KIAA1217, PRKDC, API5, AMHR2, AHSA1, DCD, NUP153, POLR1G, IQGAP1, PIAS1, LRBA, HNRNPM, ABCF1, DDX5, RFC1, ZBTB33,
SRP54, DHX15, NIF3L1, PCBP2, YWHAB, CYP1B1, APPL1, EIF4A3, S100A7, CDC5L, RRN3, SKIC8, GAPDH, DNAJA1, ECT2, GTSE1, DDX23, PRPF40A, PPIA, HSPBAP1, PDCD7, HNRNPA3, KIF11, CCT2, KIF23,
ACTG2, TOP2B, POLR1B, RBM25, HSP90AB1, GTF2H4, GNGT1, CTNND1, EPRS1, HSPD1, BAIAP2, HLTF, ANXA7, NONO, TBL3, FNBP4, HNRNPA2B1, SF3B3, HNRNPA1, PARP1, SP1, CCT7, IPO9, DIAPH3, ANXA2,
BLM, ADD1, PUF60, SPAG5, SUPT16H, GPI, RAD50, HNRNPH1, POLR1A, DDIT4, ADD2, TUBA3E, CNOT11, CCT8, SF3B2, CNOT1, C4B, UBA52, PSPC1, CTBP2, ARHGEF2, HNRNPD, CENPF, ELP1, EXOSC6,
PAK3, HNRNPK, PRDX1, MYH11, NOLC1, RNPC3, ACAP2, TAGLN2, POLD1, DDX39A, HSPA9, SNRPN, CKAP5, CCT6A, TOP1, SART1, LIG3, TUBB2A, S100A9, PRPF19, PRPF8, PDIA3, MDC1, RBPMS, RPRD2,
KPNA1, LDHB, CEP170, TAGLN3, DDX3Y, EFTUD2, TUBB4B, MYH4, ZNF318, HSPA4, BUD23, FUS, HCFC1, HSPA2, RBM39, SCAF8, HEATR1, EEF1A1, EIF5B, EIF2S3, EIF2S1, TMPO, PRPF31, PLOD3, ALYREF,
RBM14, USP39, TANC2, CHD8, HSPA6, TUBB6, DDX46, DDX52, NIBAN2, RAB40A, LOC100128226, SMC1A, HDLBP, GOLGA4, PRPF6, KANSL1, TRIM21, WBP11, BCAS2, SMC4, ANLN, HSP90AA1, PRC1, KDM2A, EWSR1,
PNO1, PHGDH, NDRG1, HDAC1, IPO5, DSP, PCBP1, SART3, HSPA5, RFC3, CROCC

Set: CBC32 (POLDIP3)
